Casein kinase I alpha (CSNK1A1)
Therapeutic Target Database, clinical trial target

Gene: CSNK1A1
Synonyms: Casein kinase I isoform alpha; CKI-alpha; CK1
Class: Kinase
EC number: EC 2.7.11.1
Function: It can phosphorylate a large number of proteins. Participates in Wnt signaling. Phosphorylates CTNNB1 at 'Ser-45'. May phosphorylate PER1 and PER2. May play a role in segregating chromosomes during mitosis. May play a role in keratin cytoskeleton disassembly and thereby, it may regulate epithelial cell migration. Casein kinases are operationally defined by their preferential utilization of acidic proteins such as caseins as substrates.

Drugs by highest clinical status
Phase 1: BTX-A51
Patented: US9096594, 3 (inhibitor)
Preclinical: D-4476 (inhibitor); IC261 (inhibitor)
Investigative: PMID24900428C14 (inhibitor)
